Transcription factor: ZNF98 (zinc finger protein 98)
Species: Homo sapiens
Database: ChEA3 tissue library, breast
Content: genes co-expressed with the factor in samples of this tissue

Co-expressed genes (300):
ZNF729, RP11-313J2.1, VN1R87P, RBBP7, CIMIP4, RHOXF1P3, UBL3, ZNF727, ZNF681, HOXC11, RP11-288C17.1, ZNF676, UGT3A2, EZHIP, UBE2QL1, ZNF730, ZNF682, TSPEAR, PLCH1, RXYLT1, PPP2R2C, VN1R85P, ZNF883, FREM2, SPATS2,
RP11-80F22.8, LHX4, ZNF138, ZNF492, RP11-676B18.2, ZNF680, KIAA0586, ZNF93, ZNF107, COX15, FYTTD1, TMEM106C, CHEK2P2, ZNF209P, SOAT2, ZNF723, GNPNAT1, TRIM51FP, PKIB, AK2P2, ANKEF1, RPL7P21, CTC-339O9.2, ACOT4, AC083862.6,
MINAR1, PPM1H, RAB39B, MYBL2, RP11-1017G21.3, OR5H5P, LAPTM4B, DCAF13P1, CYP2J2, CTD-2287O16.3, AC016292.3, FRG1FP, RP11-1394O16.1, NEMP1, ZNF705D, GXYLT1P4, GFRA3, RHOXF1P1, RPL26P30, RP11-689J19.1, DNAJC22, ZNF718, TMEM229B, ZNF43, UBE2HP1,
PIK3R3, SLC19A2, CTAG1B, RPL36AP39, CTPS2, TIMELESS, OR7E136P, RPS2P52, AC007899.3, PHF2P2, HMGN1P32, PRSS3P2, ZNF354A, EIF4EP2, DHTKD1, TDG, CBX3P5, ASPG, ZNF239, RBM22P5, SPAG11A, DUX4L26, REN, STS, C3orf52,
RPS4XP1, GMPS, VTI1BP4, DUX4L17, ST7L, RP13-395E19.2, PCDHB2, GRHL2, C1QL1P1, OAZ3, RP11-46A10.6, ACE3P, ST13P11, RP11-12P19.2, EXOSC4, HTR2C, BECN2, BNIP3P34, TRPC7, ZNF257, RAP2C, AC012501.3, USP17L4, CT47A6, B3GNT6,
ZNF354C, CEP43, SNX19P1, PVALEF, AMMECR1LP1, RP11-390F4.2, STRBP, KRT18P50, SOCS2P1, MCM4, WIZP1, RP11-452D2.1, ADGRA1, AP001331.1, ZNF254, RP11-166N6.1, CABP2, NALF2, RP11-314N2.2, CEACAM21, FKBP4P2, OR8G5, CDK4, NT5C1A, RP13-177J6.3,
NPTXR, MTND6P19, RAB6D, NANOGP7, AARS1P1, UNC93B8, TEX22, DUX4L27, RP11-552O4.2, DUX4L37, CCT8L2, RP11-147K6.1, RP11-815I9.3, ZNF260, ATP5PBP6, HAUS8P1, RP11-560A7.1, RP11-211N8.6, AC068042.1, ZNF879, KRTAP9-7, CICP5, CTD-2533K21.2, RP11-541H12.1, LL22NC03-48A11.14,
OR4C3, OR6K6, AC008746.10, CTD-3187F8.12, GALR2, IGLVIVOR22-2, RP11-174E22.2, RP11-339B21.8, RP13-254B10.1, LL22NC03-22A12.9, KRT8P27, RP11-718M20.5, RGS8, RP1-48J14.1, ATG14, RESP18, GS1-466O4.3, USP49, CICP26, STK25P1, PRSS46P, OR10AH1P, POLHP1, RP11-182E14.1, RCC2P8,
CTC-425K20.1, RP11-486E2.1, GU182352.1, RP11-196G18.1, AC009892.2, AC005034.2, CCER1, RP11-270M14.1, MTCYBP19, CT62, RSBN1, SLC25A3P1, RFC3, AC027612.1, RP11-192B18.1, AC005255.5, MTMR1, ZNF525, OR9G1, RP11-81A22.5, SPDYE12, HSD3B1, RP11-162O12.1, TMED10P2, ECT2,
OR52H1, HMGN2P28, BOLL, MYEF2, RPL23AP14, KY, FDPSP8, RP11-66N11.6, NLGN4X, TBC1D30, OR3A3, HLTF, B3GALT5, OR4C45, PCDHB8, FBXO10, CA10, RP11-281P11.1, PCDHA1, DNAAF8, LIN28AP2, WDR72, ANKRD46, DOP1B, ZMYM2,
OR6Q1, RP11-188C12.2, SOWAHA, RP11-26C10.1, GPR160, VCPIP1, SDCBP2P1, H2BW2, MTND5P13, MAF1, ST6GALNAC6, PDCD6IPP2, PCDHA3, RPL15P2, DNAJC14, TRIM36, RP11-235P11.1, TRPC3, LRRC58, GINS1, SLC22A13, HOXC10, UGT1A13P, BEND5, CEACAM16,
MARK2P9, PRRT1, ZYG11A, DLGAP3, ZNF433, CLCNKB, CH17-262O2.1, CDK2, AC008694.3, MOAP1, PRORP, YBX1P7, PACSIN1, TOPBP1, RP1-102E24.6, CCT8L1P, AC090283.3, MKRN2OS, NOP56P2, HINT2P1, CHEK2, OR51F1, AXIN1, RP11-591L14.1, JAKMIP2
